# ZNF540 (zinc finger protein 540)

Organism: Homo sapiens
Source: ChEA3 tissue library, brain
Content: genes co-expressed with the factor in samples of this tissue

Co-expressed genes (300):
RP11-108A14.2, SYCP2, RANP2, HMGB3P3, RPS3AP22, SDAD1P4, CIRSR, ABCC5, GTF2IP14, PALMD, TMEM176A, MTCYBP29, ACRBP, CTC-498M16.3, RP11-157L3.9, RPL36P19, WBP4, DEFB109D, TBR1, BDP1, TSBP1, STOM, ECM2, CACNA2D1, LYST,
RP11-382B18.3, LRATD1, NBEA, ACADSB, NEGR1, PLCB1, FSD1L, S1PR3, KLK13, NR4A2, STXBP5, SLC4A10, RAB27A, NALF1, ATP8A2, SCN2A, SHOC1, FAM13B, CACNB4, MAGI2, FRRS1L, LUC7L3, CEPT1, KCNV1, ERICH3,
ANKRD36, SGSM1, SGIP1, PRKCE, SYT1, ABCA5, NRXN1, CYP46A1, PTPDC1, MYO5A, ZNG1E, GABRA1, RPL31P52, MCF2L2, PLEKHA5, MYCBP2, RP11-526D8.7, GRIA2, KALRN, FBXL13, FBXO15, RP11-5A11.1, BTBD8, PREPL, ANK3,
ARFGEF3, GPM6A, SHISA9, PPFIA2, UNC80, ATP9B, CYSLTR1, TTC23L, CCDC169, GABRG2, PDE4DIP, SORBS1, TTC7B, HLF, GABRB2, CREG2, ZC3H11D, PPP3CA, MIOS, RB1CC1, NLGN1, CCSER1, GRM5, STX8P1, SCN8A,
TRIM37, UNC13A, KRT222, HERC1, CLN5, OXR1, RP11-201O14.1, CLASP2, SGTB, STXBP5L, MTMR6, JAKMIP1, KIF3A, KCNB1, GPRASP1, LRRC7, NFAT5, ST8SIA3, SPTLC3, HCN1, MAPK10, KIF5C, ACSL6, ZNF365, REL,
ATP2B2, HTN1, ANO5, ABCA6, IPCEF1, KCNMA1, ADGRB3, FAM169A, ARHGEF9, CDKL5, REPS2, EPB41L4B, DOCK3, RGS7BP, LNPEP, DLGAP1, MYT1L, ANKS1B, SLC24A2, AKAP6, NTRK3, KCNQ5, NALCN, LANCL1, OLFM1,
FBXW7, NAP1L2, ANKRD36C, CADM2, GABRA2, CACNA1B, RBFOX1, GRIK2, CPEB3, AJAP1, PPP2R2C, EIF4A2, FAM228B, FRMPD4, KCNA2, C11orf87, AK5, PCLO, SNAP91, PSD3, DNM3, VSNL1, LONRF2, PRKCB, FRY,
RGS7, RTN4, SYNE1, CHN1, ACOT11, NAP1L3, PPIP5K1, LSAMP, ANK2, GRIA3, SCN3B, GLS, UBR3, XAF1, PEG3, WDPCP, ATP2B1, SULT1B1, ANKRD36B, FTO, ITPR1, MEF2C, SV2B, ARHGAP26, FUT9,
TMOD2, SORL1, DNAJC6, KCNC2, ZDBF2, CNTN1, OSBPL1A, PRKACB, PEX5L, PKHD1, MRTFB, TTLL7, UNC13C, QTMAN, SERPINI1, NECAB1, EPS15, TRIM2, SMAP2, KIFAP3, CD47, LRRTM2, ERC2, ADAM22, CSRNP3,
NAPB, HECW1, MORC4, SERINC1, PAK5, SEZ6L, HPCAL4, SLC7A14, PPP2R2B, CDK14, SAMD12, UBE3A, ODF2L, APBA1, DLG2, CCDC85A, NSF, PGM2L1, AP002962.1, ADAM32, ZYG11B, MICU3, AKT3, SMARCA2, RIMS1,
GRIN2A, DSCAML1, MYRIP, NAV3, SCN1A, KPNA5, SNAP25, ZNF667, SPARCL1, LRFN5, SYN2, CFAP54, KCNH1, CACNA1E, ARHGAP20, AP3B2, TMEM212, NCKAP1, HSPA12A, CPEB4, CHRM3, ATP2B3, GDA, HTR2A, CYP4X1,
CAMK1D, RAB11FIP4, ZNF25, SMIM14, MAP3K5, DPY19L2P1, OPCML, CPN2, RYR2, RP11-381O7.3, GUCY1B1, NMNAT2, NEDD4, RTN1, N4BP2L1, ZDHHC2, KYNU, RP11-749H20.3, CNKSR2, KIAA0513, MTUS1, CNNM1, ANKRD20A11P, HIVEP2, AC005086.3
